Organism: Rattus norvegicus
Source: Gene Ontology annotations
Aspect: biological process
Evidence codes: IEA electronic annotation; ISO sequence orthology; ISS sequence or structural similarity

Genes annotated directly (3):
- Epha3 (Eph receptor A3): involved in, ISS; ISO
- Epha4 (Eph receptor A4): involved in, IEA; ISO
- Megf8 (multiple EGF-like-domains 8): involved in, ISS (occurs in ophthalmic vein); ISO

GO term: fasciculation of sensory neuron axon
The collection of sensory neuron axons into a bundle of rods, known as a fascicle.
Identifier: GO:0097155
Parent terms: is a axonal fasciculation
